# endonucleolytic cleavage to generate mature 3'-end of SSU-rRNA from (SSU-rRNA, 5.8S rRNA, LSU-rRNA)

Organism: Drosophila melanogaster
Source: Gene Ontology annotations
Aspect: biological process
Evidence codes: IBA biological aspect of ancestor

Endonucleolytic cleavage at the 3'-end of the SSU-rRNA from an originally tricistronic rRNA transcript that contained the Small Subunit (SSU) rRNA, the 5.8S rRNA, and the Large Subunit (LSU) rRNA in that order from 5' to 3' along the primary transcript, to produce the mature end of the SSU-rRNA.

Genes annotated directly (1):
- RpS21 (Ribosomal protein S21): involved in, IBA

Identifier: GO:0000461
Parent terms: is a endonucleolytic cleavage of tricistronic rRNA transcript (SSU-rRNA, 5.8S rRNA, LSU-rRNA); is a rRNA 3'-end processing; part of maturation of SSU-rRNA from tricistronic rRNA transcript (SSU-rRNA, 5.8S rRNA, LSU-rRNA)
